Organism: Homo sapiens
Source: DisGeNET, all sources
Class: Disease or Syndrome

Score 0.3 or more (1):
NAA10

Score 0.1 to 0.3 (1):
ARHGAP4

Score below 0.1, mostly text-mined (4):
DNMT1, BRD2, NAA15, NAA50

Disease: Ogden syndrome
UMLS: C3275447
